# ZNF585A (zinc finger protein 585A)

Organism: Homo sapiens
Source: ChEA3 tissue library, lymphatic
Content: genes co-expressed with the factor in samples of this tissue

Co-expressed genes (300):
ZNF626, ZNF506, ZNF493, TRIM38, ZNF141, ZNF674, ZNF708, ZNF585B, PHC3, BPTF, CYB5R5, ZNF737, ZNF430, TUT4, ZNF527, NCOA3, C4orf36, ZNF43, ZNF660, BRD10, ZNF793, USF3, ZNF568, ZNF253, SMG1,
SHISAL2A, KMT2A, JMJD1C, SP110, FAM47E, ANKRD12, PDE6A, PPP5D1P, RESF1, ITSN2, ZNF100, ESR2, ATXN3, PRRC2C, RBM28, DDX6, ASH1L, MED28, ZNF66, CDK12, TMEM182, RHD, NBR2, CNTRL, LRCH3,
VPS13B, ZNF8, SP100, KMT2C, PCDHA10, MPV17L, AFF3, ZNF233, MYCBP2, OLA1P3, ACOT11, ZKSCAN3, L2HGDH, CENPC, KMT2E, CSPG4P12, GVINP1, MYLK3, ZSCAN30, ZNF7, SCAF11, SYNRG, CYSLTR1, TCEANC2, CCDC91,
HTN3, ZNF33A, ZSCAN12, RP11-111M22.2, ZNF594, RP11-307A17.2, TYW5, ATF7IP, C2orf81, EP300, ZNF675, TNRC6B, ZNF260, KANSL1, ALMS1, TMEM78, AGO3, HELB, SETD2, ZNF791, CHD2, RP11-10O17.1, ZNF546, ZNF790, POU5F2,
EPC1, RFX7, RC3H1, ZNF827, HINFP, ANKRD44, RP5-1000K24.2, FAM221A, LINC02898, RAB3IP, PPHLN1, SPDYE3, KDM4C, ESCO1, WDR17, SPG11, PCDHGA8, CEP135, GS1-124K5.2, CASP2, MEIOC, PIK3C3, XKR9, ZNF701, FBXL20,
SHPRH, PCDHA4, PRDM2, ZBTB24, ZNF107, SFMBT1, GCC2, CTD-2245F17.3, LPAR5, NOS1, ATP2B1, ZNF551, C12orf42, ZBTB25, CTC-281F24.3, DDX50P1, ZNF37BP, TMEM154, ZNF207, UGT8, NIPBL, SLC6A20, LNPEP, ZNF226, ZNF814,
TRMT10B, MBD5, RIPOR2, PPIAL4G, ZFC3H1, ICE2, ZNF28, SETDB2, ATP9B, DOCK11, HIVEP1, ZNF782, NUP153, ABHD18, RSBN1, RNFT2, BTLA, CATSPERG, PCDHB1, ZNF670-ZNF695, ZNF37A, BIRC3, ORC4, CTD-2179L22.1, MAB21L3,
STRBP, ZNF492, PTPN2P1, GADL1, USP34, BLOC1S6, ZNF776, CEP97, ZNF800, FLACC1, NPAP1, HNRNPA1P54, EFCAB5, MAP3K1, PPM1K, SPATA17, NPFFR1, ZNF780B, ZNF826P, PHF3, CCDC90B, ZNF566, AKAP13, C2CD3, BICRAL,
NSUN4, PRDM7, EIF4EP1, TLR1, CRYBB2P1, ZNF396, XRN1, DDHD1, BICD1, SPDYE10, ZNF525, PAAF1, ZNF44, C12orf76, NSD1, IKZF3, CLEC2D, PCF11, MED13, NPAT, TEX9, GPR18, WDPCP, SMAD2, DMXL1,
MARCHF1, INO80D, PARP15, SLC35E3, DNAJC16, ZNF714, COA1, ZNF382, DEPDC5, RP11-12J10.3, CCDC141, PXMP4, NSD3, KIAA1328, ARID1B, ZNF789, SP140L, TTC34, CFAP97D1, OPRD1, SLC24A2, ZNF175, CTB-159G17.3, TMEM131L, ZNF726,
ZNF138, ZNF90P1, FAM13B, XKR6, RALGPS1, STK4, ZNF738, RAD51B, ZNF85, KCNV1, RP11-950K24.2, ZNF519, ZNF490, TMEM131, NCOR1, CCDC174, ADAMTSL3, ZNF774, RPAIN, FRK, TULP4, EMSY, SLC60A2, RP11-44D5.1, ARL17B,
DOCK10, NWD1, KIAA2012, BACH2, DMTF1, PGBD4, PATE4, ZNF721, TRIM72, MED17, LDHAL6CP, BOD1L1, PARP11, TET2, TRAF5, PCDHGA5, LRRC37A2, ZNF333, RAD9B, KAT6B, LPIN1, RP11-386I23.1, PIAS1, UTY, PCDHGA6
